Organism: Mus musculus
Source: Enrichr library MGI Mammalian Phenotype 2017
Set type: genes associated with a phenotype

Genes (17):
Kif3b, Dll1, Tctn2, Tctn1, Tmem67, Mbd4, Ift38, Ift46, Dync2li1, Ift122, C2cd3, Wdr35, Ift54, Cpap, Kif3a, Ift172, Ift57

Gene list: MP:0004132 absent embryonic cilia
